# replication fork processing (GO:0031297)

Organism: Caenorhabditis elegans
Source: WormEnrichr library GO Biological Process AutoRIF Predicted zscore
Set type: genes predicted for the term from their co-expression with genes already linked to it

Genes (200):
Y43E12A.3, C13G5.2, C50B6.3, fbxa-206, mcm-10, memi-1, C27D9.1, deps-1, lin-54, puf-5, W05F2.6, plk-2, pid-3, egc-2, alg-5, sun-1, D1044.6, wee-1.3, cas-2, egg-3, Y39G10AR.9, ntl-2.2, mex-1, klp-19, mip-1,
mbtr-1, memi-2, nefr-1, msh-2, F56D2.2, scc-1, memi-3, wdr-5.3, smc-5, F26G1.1, C16C8.12, such-1, sqv-5, zim-3, rnp-8, chl-1, F56C9.6, isw-1, gldi-5, R07B7.2, him-17, H31G24.3, W06B4.1, asfl-1, abi-1,
cpg-1, citk-2, T22D1.5, dnsn-1, F52B5.2, ima-2, hsr-9, spd-2, R119.1, ess-2, pash-1, wago-1, B0205.9, tim-1, dna-2, usip-1, xnd-1, ulp-1, glp-1, gld-3, dsb-2, snpc-4, bath-2, nasp-2, hpo-40,
dut-1, R09A8.2, parp-1, H04D03.2, ari-1.4, B0261.7, mip-2, K11H3.4, hop-1, hcp-4, puf-11, kca-1, cfp-1, trcs-1, zif-1, C49F5.6, drp-1, F26A1.1, ZK973.1, sna-2, exo-3, dscc-1, icp-1, eri-1, hrde-1,
drsh-1, hrpk-2, syp-5, nos-1, K09E3.7, har-2, F54E12.2, cye-1, F41G3.6, egg-2, rga-3, C50F2.2, zwl-1, F14D7.2, inx-22, npp-10, czw-1, rcor-1, mex-6, him-3, sumv-1, fem-3, tdpt-1, oops-1, F46B6.5,
polh-1, rde-4, ufd-3, sin-3, gon-14, msh-6, gla-3, suds-3, Y54G2A.12, K12D12.5, F44B9.8, C18F10.7, puf-3, zipt-7.1, orc-1, cpb-3, smc-6, plk-1, mre-11, lex-1, immt-2, snpc-1.2, puf-7, C06A5.8, Y24F12A.1,
klc-1, C17G10.1, C08F8.3, ima-1, cbd-1, duo-1, ifet-1, ythc-2, lotr-1, orc-4, com-1, cdc-25.1, Y106G6H.6, duo-3, T07C4.3, hira-1, ubxn-6, spd-5, C50E3.12, wrn-1, K02F6.7, gyg-2, gon-4, ctf-4, T05F1.2,
pold-1, meg-4, rmh-1, mut-7, cku-70, eco-1, pid-5, aptf-3, brf-1, tbc-2, rev-3, ect-2, W03C9.2, nfx-1, C50E3.5, sep-1, rpb-3, nemp-1, gln-5, T07F8.4, dgtr-1, T24D1.2, glh-3, xpf-1, htp-3
